future midbrain ventricular layer
Mus musculus, Alliance of Genome Resources curated wild-type expression

Identifier: EMAPA:16785
Parent terms: is a future brain ventricular layer; part of future midbrain lateral wall
Aspect: anatomical structure

Genes expressed here (1):
- Tacc1 (transforming, acidic coiled-coil containing protein 1): (TS16, immunohistochemistry) PMID:16496324
